GO term: aminoacyltransferase activity
Species: Drosophila melanogaster
Database: Gene Ontology annotations
Description: Catalysis of the transfer of an amino-acyl group from one compound (donor) to another (acceptor).
Identifier: GO:0016755
Synonyms: transferase activity, transferring amino-acyl groups
Parent terms: is a acyltransferase activity
Child terms with annotated genes: protein-glutamine gamma-glutamyltransferase activity (1); arginyl-tRNA--protein transferase activity (1); glutaminyl-peptide cyclotransferase activity (4); ubiquitin-like protein transferase activity (206)
Aspect: molecular function
Evidence codes: IEA electronic annotation

Genes annotated directly (2):
- Diap1 (Death-associated inhibitor of apoptosis 1): enables, IEA
- Diap2 (Death-associated inhibitor of apoptosis 2): enables, IEA

Further genes annotated to more specific terms (210):
APC10, ari-1, ari-2, Ate1, Atg10, Atg12, Atg3, Atg5, ben, bon, Bre1, Bruce, Cbl, cerv, CG10254, CG10761, CG10862, CG10916, CG11360, CG11414, CG12099, CG12362, CG12477, CG1317, CG13344,
CG13442, CG13481, CG13605, CG13994, CG14435, CG14646, CG14739, CG14983, CG15141, CG15286, CG15814, CG16781, CG17019, CG17030, CG17329, CG17717, CG17721, CG17991, CG2218, CG2574, CG2617, CG2681, CG2924, CG2991, CG31642,
CG31807, CG31835, CG32369, CG32413, CG32847, CG33144, CG33552, CG3356, CG34308, CG34375, CG3473, CG3526, CG3894, CG40045, CG4080, CG42299, CG42300, CG4238, CG42585, CG43058, CG4325, CG44271, CG4502, CG5087, CG5334,
CG5347, CG5440, CG5555, CG5823, CG6168, CG6179, CG6923, CG7220, CG7326, CG7376, CG7656, CG7694, CG7747, CG8141, CG8188, CG8419, CG9014, CG9855, Cnot4, ctrip, dah, dgrn, dnr1, dor, dx,
eff, elfless, elgi, Fancl, gol, gzl, Hakai, HDAC4, Hecw, HERC2, Herc4, hiw, HUWE1, hyd, I-3, Iru, isoQC, Kaz, Kcmf1, Kpc1, lmgA, Ltn1, LUBEL, lwr, mdlc,
mei-P26, mib1, mib2, Mkrn1, Mrgn1, msl-2, Mul1, mura, mus302, narya, Nedd4, nenya, neur, Neurl4, nopo, Nse1, Nup358, park, Pex10, Pex12, Pex2, Pits, Pli, poe, POSH,
Prp19, QC, qjt, Rabex-5, Rchy1, Rnf11, Rnf146, RNF220, Roc1a, Roc1b, Roc2, roq, SCCRO, SCCRO3, SCCRO4, Sce, sina, sinah, sip3, Smurf, snama, snky, sordd1, sordd2, Sou,
sr, stc, STUB1, Su(dx), Su(var)2-10, Taf1, tey, Tg, tn, tna, Topors, Traf6, Trc8, Trim9, Ubc10, Ubc2, Ubc4, Ubc6, Ubc7, Ubc84D, Ubc87F, UbcE2H, UbcE2M, Ube3a, Ube4A,
Ube4B, Ubr1, Ubr3, Ufc1, Ufd4, Ufl1, vih, vilya, Vps11, Wdr24
